Organism: Danio rerio
Source: Gene Ontology annotations
Aspect: biological process
Evidence codes: IDA direct assay; ISS sequence or structural similarity

Genes annotated directly (1):
- usp30 (ubiquitin specific peptidase 30): acts upstream of or within, IDA PMID:28945247 | involved in, ISS

GO term: protein K6-linked deubiquitination
A protein deubiquitination process in which a K6-linked ubiquitin chain, i.e. a polymer of ubiquitin formed by linkages between lysine residues at position 6 of the ubiquitin monomers, is removed from a protein.
Identifier: GO:0044313
Parent terms: is a protein deubiquitination
